# keratoacanthoma

Organism: Mus musculus
Source: Alliance of Genome Resources disease annotations
Evidence codes: IEA electronic annotation

A benign, non-neoplastic, usually self-limiting epithelial lesion closely resembling squamous cell carcinoma clinically and histopathologically. It occurs in solitary, multiple, and eruptive forms. The solitary and multiple forms occur on sunlight exposed areas and are identical histologically; they affect primarily white males. The eruptive form usually involves both sexes and appears as a generalized papular eruption.

Associated genes (2):
- Nlrp1b (NLR family, pyrin domain containing 1B): implicated via orthology, IEA based on NLRP1 (Hsa)
- Nlrp1a (NLR family, pyrin domain containing 1A): implicated via orthology, IEA based on NLRP1 (Hsa)

Further genes annotated to more specific terms (1):
- Tgfbr1 (transforming growth factor, beta receptor I)

Identifier: DOID:3149
Synonyms: Keratoacanthomas
Parent terms: is a skin squamous cell carcinoma
Child terms with annotated genes: Ferguson-Smith tumor (1)
